Organism: Mus musculus
Source: Rat Genome Database disease ontology annotations
Evidence codes: IAGP association of genotype and phenotype; ISO sequence orthology

Genes annotated directly (11):
- Arid1a (AT-rich interaction domain 1A): IAGP from MouseDO; ISO from CTD PMID:22426308; ISO from ClinVar PMID:25741868
- Arid1b (AT-rich interaction domain 1B): ISO from ClinVar PMID:18414213; ISO from CTD PMID:22426308; ISO PMID:24674232
- Arid2 (AT-rich interaction domain 2): ISO from ClinVar PMID:25741868
- Dpf2 (double PHD fingers 2): ISO from ClinVar PMID:25741868
- Ints1 (integrator complex subunit 1): ISO from ClinVar
- Kdm8 (lysine (K)-specific demethylase 8): ISO from ClinVar PMID:25741868
- Smarca2 (SWI/SNF related BAF chromatin remodeling complex subunit ATPase 2): ISO from ClinVar PMID:18414213; ISO from CTD PMID:22426308
- Smarca4 (SWI/SNF related, matrix associated, actin dependent regulator of chromatin, subfamily a, member 4): ISO from ClinVar PMID:18414213; ISO from CTD PMID:22426308
- Smarcb1 (SWI/SNF related BAF chromatin remodeling complex subunit B1): ISO from ClinVar PMID:10521299; ISO from CTD PMID:22426308
- Smarce1 (SWI/SNF related BAF chromatin remodeling complex subunit E1): ISO from CTD PMID:22426308
- Sox11 (SRY (sex determining region Y)-box 11): ISO from CTD; ISO from ClinVar PMID:25741868

Further genes annotated to more specific terms (6):
- Plin4 (perilipin 4)
- Bicra (BRD4 interacting chromatin remodeling complex associated protein)
- Gigyf1 (GRB10 interacting GYF protein 1)
- Smarcd1 (SWI/SNF related BAF chromatin remodeling complex subunit D1)
- Smarcc2 (SWI/SNF related BAF chromatin remodeling complex subunit C2)
- Sox4 (SRY (sex determining region Y)-box 4)

Disease: Coffin-Siris syndrome
An autosomal dominant intellectual developmental disorder that is characterized by mental retardation associated with coarse facial features, hypertrichosis, sparse scalp hair, and hypoplastic or absent fifth fingernails or toenails.
Identifier: DOID:1925
Synonyms: Coffin Siris/intellectual disability; CSS; dwarfism-onychodysplasia; fifth digit syndrome; short stature-onychodysplasia
Parent terms: is a autosomal dominant intellectual developmental disorder; is a syndrome; is a hypertrichosis; is a Facies; is a Congenital Hand Deformities; is a Micrognathism; is a Multiple Abnormalities
Child terms with annotated genes: Coffin-Siris syndrome 1 (10); Coffin-Siris syndrome 2 (1); Coffin-Siris syndrome 3 (1); Coffin-Siris syndrome 4 (1); Coffin-Siris syndrome 9 (1); Coffin-Siris syndrome 6 (2); Coffin-Siris syndrome 8 (1); Coffin-Siris syndrome 5 (1); Coffin-Siris syndrome 7 (1); Coffin-Siris syndrome 12 (1); Coffin-Siris syndrome 10 (1); Coffin-Siris syndrome 11 (1)
